Gene list: SC-251 (E2F1)
Species: Homo sapiens
Database: Harmonizome dataset NURSA Protein Complexes
Set type: protein complex
Association: protein-protein complex associations by identification of protein in complex recovered using IP-MS
Measurement: protein complex by immuno-precipitation followed by mass spectrometry

Genes (51):
- ACTB (actin beta)
- BAG6 (BAG cochaperone 6)
- CCAR2 (cell cycle and apoptosis regulator 2)
- CLTC (clathrin heavy chain)
- DCD (dermcidin)
- DCTD (dCMP deaminase)
- DDB1 (damage specific DNA binding protein 1)
- DDX5 (DEAD-box helicase 5)
- DSP (desmoplakin)
- E2F1 (E2F transcription factor 1)
- EPRS1 (glutamyl-prolyl-tRNA synthetase 1)
- FHL3 (four and a half LIM domains 3)
- GAR1 (GAR1 ribonucleoprotein)
- GET4 (guided entry of tail-anchored proteins factor 4)
- H2AC14 (H2A clustered histone 14)
- H2BC3 (H2B clustered histone 3)
- H4C1 (H4 clustered histone 1)
- HCFC1 (host cell factor C1)
- HNRNPA1 (heterogeneous nuclear ribonucleoprotein A1)
- HNRNPA2B1 (heterogeneous nuclear ribonucleoprotein A2/B1)
- HNRNPA3 (heterogeneous nuclear ribonucleoprotein A3)
- HNRNPD (heterogeneous nuclear ribonucleoprotein D)
- HSP90AB1 (heat shock protein 90 alpha family class B member 1)
- HSPA1A (heat shock protein family A (Hsp70) member 1A)
- HSPA5 (heat shock protein family A (Hsp70) member 5)
- HSPA8 (heat shock protein family A (Hsp70) member 8)
- HSPB1 (heat shock protein family B (small) member 1)
- LMNA (lamin A/C)
- MAP4K4 (mitogen-activated protein kinase kinase kinase kinase 4)
- MCCC1 (methylcrotonyl-CoA carboxylase subunit 1)
- MCCC2 (methylcrotonyl-CoA carboxylase subunit 2)
- NPM1 (nucleophosmin 1)
- NUCLEOLIN (nucleolin multifunctional protein)
- NUMA1 (nuclear mitotic apparatus protein 1)
- PIK3CA (phosphatidylinositol-4,5-bisphosphate 3-kinase catalytic subunit alpha)
- POLD2 (DNA polymerase delta 2, accessory subunit)
- RAD50 (RAD50 double strand break repair protein)
- RB1 (RB transcriptional corepressor 1)
- RBBP4 (RB binding protein 4, chromatin remodeling factor)
- SASS6 (SAS-6 centriolar assembly protein)
- SFPQ (splicing factor proline and glutamine rich)
- SHROOM3 (shroom family member 3)
- SLC17A2 (solute carrier family 17 member 2)
- THADA (THADA armadillo repeat containing)
- TOP2A (DNA topoisomerase II alpha)
- TUBA1C (tubulin alpha 1c)
- TUBB (tubulin beta class I)
- TUBB3 (tubulin beta 3 class III)
- TUBB4B (tubulin beta 4B class IVb)
- UBQLN1 (ubiquilin 1)
- WRNIP1 (WRN helicase interacting protein 1)
